mmu-miR-669g (microRNA 669g)
Mus musculus, RegNetwork

Targets (80):
- Adgrl3 (adhesion G protein-coupled receptor L3)
- Ammecr1l (AMME chromosomal region gene 1-like)
- Arhgef7 (Rho guanine nucleotide exchange factor)
- Atp1b4 (ATPase Na+/K+ transporting, beta 4 polypeptide)
- Bcl11a (BCL11 transcription factor A)
- Braf (B-Raf proto-oncogene, serine/threonine kinase)
- Camk2g (calcium/calmodulin-dependent protein kinase II gamma)
- Clstn2 (calsyntenin 2)
- Cntn1 (contactin 1)
- Cntn4 (contactin 4)
- Crebzf (CREB/ATF bZIP transcription factor)
- Csnk1d (casein kinase 1, delta)
- Dcun1d1 (defective in cullin neddylation 1 domain containing 1)
- Dmxl1 (Dmx-like 1)
- Dyrk2 (dual-specificity tyrosine phosphorylation regulated kinase 2)
- Eef1a1 (eukaryotic translation elongation factor 1 alpha 1)
- Epha8 (Eph receptor A8)
- Esco1 (establishment of sister chromatid cohesion N-acetyltransferase 1)
- Fads1 (fatty acid desaturase 1)
- Fbxo33 (F-box protein 33)
- Fut8 (fucosyltransferase 8)
- Gas1 (growth arrest specific 1)
- Glcci1 (glucocorticoid induced transcript 1)
- Gpr88 (G-protein coupled receptor 88)
- Gria3 (glutamate receptor, ionotropic, AMPA3 (alpha 3))
- H3f3a (H3.3 histone A)
- Hivep2 (human immunodeficiency virus type I enhancer binding protein 2)
- Hmga2 (high mobility group AT-hook 2)
- Hmx3 (H6 homeobox 3)
- Hnrnpr (heterogeneous nuclear ribonucleoprotein R)
- Iqsec2 (IQ motif and Sec7 domain 2)
- Kcnd3 (potassium voltage-gated channel, Shal-related family, member 3)
- Kcns3 (potassium voltage-gated channel, delayed-rectifier, subfamily S, member 3)
- Klhl2 (kelch-like 2, Mayven)
- Lgi1 (leucine-rich repeat LGI family, member 1)
- Lrrc39 (leucine rich repeat containing 39)
- Map4k4 (mitogen-activated protein kinase kinase kinase kinase 4)
- Mapre1 (microtubule-associated protein, RP/EB family, member 1)
- Mllt3 (myeloid/lymphoid or mixed-lineage leukemia; translocated to, 3)
- Mrps25 (mitochondrial ribosomal protein S25)
- Mtf1 (metal response element binding transcription factor 1)
- Myt1l (myelin transcription factor 1-like)
- Naa15 (N(alpha)-acetyltransferase 15, NatA auxiliary subunit)
- Naa30 (N(alpha)-acetyltransferase 30, NatC catalytic subunit)
- Neurog2 (neurogenin 2)
- Nfia (nuclear factor I/A)
- Nmnat2 (nicotinamide nucleotide adenylyltransferase 2)
- Olfm1 (olfactomedin 1)
- Onecut2 (one cut domain, family member 2)
- Pdgfra (platelet derived growth factor receptor, alpha polypeptide)
- Pdia6 (protein disulfide isomerase associated 6)
- Prkaa1 (protein kinase, AMP-activated, alpha 1 catalytic subunit)
- Prm1 (protamine 1)
- Ptgfrn (prostaglandin F2 receptor negative regulator)
- Rab11a (RAB11A, member RAS oncogene family)
- Rer1 (retention in endoplasmic reticulum sorting receptor 1)
- Rgs7bp (regulator of G-protein signalling 7 binding protein)
- Rlim (ring finger protein, LIM domain interacting)
- S1pr1 (sphingosine-1-phosphate receptor 1)
- Satb2 (special AT-rich sequence binding protein 2)
- Setd7 (SET domain containing (lysine methyltransferase) 7)
- Sgip1 (SH3-domain GRB2-like (endophilin) interacting protein 1)
- Shoc2 (Shoc2, leucine rich repeat scaffold protein)
- Slain1 (SLAIN motif family, member 1)
- Slc12a5 (solute carrier family 12, member 5)
- Slc30a1 (solute carrier family 30 (zinc transporter), member 1)
- Smarca1 (SNF2 related chromatin remodeling ATPase 1)
- Smg1 (SMG1 nonsense mediated mRNA decay associated PI3K related kinase)
- Sp3 (trans-acting transcription factor 3)
- Srek1 (splicing regulatory glutamine/lysine-rich protein 1)
- Syncrip (synaptotagmin binding, cytoplasmic RNA interacting protein)
- Tanc2 (tetratricopeptide repeat, ankyrin repeat and coiled-coil containing 2)
- Tcf4 (transcription factor 4)
- Tmem86a (transmembrane protein 86A)
- Tnrc6b (trinucleotide repeat containing 6b)
- Usp32 (ubiquitin specific peptidase 32)
- Vapb (vesicle-associated membrane protein, associated protein B and C)
- Yod1 (YOD1 deubiquitinase)
- Zcchc14 (zinc finger, CCHC domain containing 14)
- Zfp281 (zinc finger protein 281)
